Organism: Xenopus tropicalis
Source: Alliance of Genome Resources disease annotations
Evidence codes: IEA electronic annotation

Associated genes (1):
- atp4b (ATPase H+/K+ transporting subunit beta): implicated via orthology, IEA based on ATP4B (Hsa)

Disease: autoimmune gastritis
An autoimmune disease of gastrointestinal tract that is located in the stomach.
Identifier: DOID:0040090
Parent terms: is a autoimmune disease of gastrointestinal tract; is a stomach disease
